Organism: Rattus norvegicus
Source: miRDB v6.0
Method: targets predicted by MirTarget, scored from 50 to 100; a score above 80 is most likely real

Predicted targets, score 80 to 90 (54):
Apba1 Arih1 Arl11 Cacna2d1 Camkk1 Capns2 Cav1 Ccno Cdk14 Cdk6 Cyb5r4 Dynlt3 Eva1a Fam98a Fezf1 Flot2 Gpr63 Gpr83 Gskip Hdgfl3 Kif23 Klf4 Mageb6b1 N4bp1 Nedd9
Nf1 Nova1 Nrip3 Nxt1 Osbpl6 Pdcd10 Plcxd2 Pnisr Ppp2r3c Ppp6c Prrt2 Ptpn4 Rab1b Rai14 Rbm24 Six4 Sod3 Spats1 Sppl2b Tbkbp1 Tmem45b Tmtc2 Tnrc6b Tspy26 Ubr4
Zbtb10 Zbtb39 Zfpm2 Znrf2

Predicted targets, score 90 to 100 (24):
- Med26 (mediator complex subunit 26)
- Faf2 (Fas associated factor family member 2)
- Mapk8 (mitogen-activated protein kinase 8)
- Tnpo1 (transportin 1)
- Slain2 (SLAIN motif family, member 2)
- Armc1 (armadillo repeat containing 1)
- Nectin1 (nectin cell adhesion molecule 1)
- Phyhipl (phytanoyl-CoA 2-hydroxylase interacting protein-like)
- Tgfbr3 (transforming growth factor beta receptor 3)
- Ppp6r2 (protein phosphatase 6, regulatory subunit 2)
- Spats2l (spermatogenesis associated, serine-rich 2-like)
- Gga2 (golgi associated, gamma adaptin ear containing, ARF binding protein 2)
- Dyrk2 (dual specificity tyrosine phosphorylation regulated kinase 2)
- Mrpl53 (mitochondrial ribosomal protein L53)
- Iars1 (isoleucyl-tRNA synthetase 1)
- Zfp280d (zinc finger protein 280D)
- Fam117b (family with sequence similarity 117, member B)
- Herc2 (HECT and RLD domain containing E3 ubiquitin protein ligase 2)
- Armc8 (armadillo repeat containing 8)
- Pth (parathyroid hormone)
- Pik3cb (phosphatidylinositol-4,5-bisphosphate 3-kinase, catalytic subunit beta)
- Agfg1 (ArfGAP with FG repeats 1)
- Zhx1 (zinc fingers and homeoboxes 1)
- Chd1 (chromodomain helicase DNA binding protein 1)

Transcript models since retired from RefSeq, score 80 or more (1):
NM_001108304

microRNA: rno-miR-103-3p
